Set: Pericardial Effusion
Species: Homo sapiens
Database: Harmonizome dataset DisGeNET Gene-Disease Associations
Description: A pericardium disease that is characterized by an abnormal accumulation of fluid in the pericardial cavity. (Human Disease Ontology, DOID_118)
Link: https://www.disgenet.org/browser/0/1/0/C0031039
Set type: disease
Association: gene-disease associations curated from genetic association studies
Measurement: genetic association by data aggregation from genome-wide association and other genetic association studies

Genes (92):
- AARS2 (alanyl-tRNA synthetase 2, mitochondrial)
- ABCC9 (ATP binding cassette subfamily C member 9)
- ACADVL (acyl-CoA dehydrogenase very long chain)
- ACE (angiotensin I converting enzyme)
- ADA (adenosine deaminase)
- ADAMTS3 (ADAM metallopeptidase with thrombospondin type 1 motif 3)
- ADGRV1 (adhesion G protein-coupled receptor V1)
- ADIPOQ (adiponectin, C1Q and collagen domain containing)
- AKT1 (AKT serine/threonine kinase 1)
- ALB (albumin)
- ALG9 (ALG9 alpha-1,2-mannosyltransferase)
- C1QA (complement C1q A chain)
- C1R (complement C1r)
- CABIN1 (calcineurin binding protein 1)
- CARD16 (caspase recruitment domain family member 16)
- CAT (catalase)
- CCBE1 (collagen and calcium binding EGF domains 1)
- CCL2 (C-C motif chemokine ligand 2)
- CDH23 (cadherin related 23)
- CLCNKB (chloride voltage-gated channel Kb)
- CNP (2',3'-cyclic nucleotide 3' phosphodiesterase)
- CRP (C-reactive protein)
- CXCL8 (C-X-C motif chemokine ligand 8)
- DNASE1L3 (deoxyribonuclease 1L3)
- EDN1 (endothelin 1)
- EGFR (epidermal growth factor receptor)
- ELAC2 (elaC ribonuclease Z 2)
- EMB (embigin)
- EMP2 (epithelial membrane protein 2)
- EPHB4 (EPH receptor B4)
- ERBB2 (erb-b2 receptor tyrosine kinase 2)
- FABP4 (fatty acid binding protein 4)
- FAT4 (FAT atypical cadherin 4)
- FLT4 (fms related receptor tyrosine kinase 4)
- FOXP3 (forkhead box P3)
- GATA1 (GATA binding protein 1)
- GBA1 (glucosylceramidase beta 1)
- IFNG (interferon gamma)
- IGF1 (insulin like growth factor 1)
- IL10 (interleukin 10)
- IL13 (interleukin 13)
- IL1B (interleukin 1 beta)
- IL2RA (interleukin 2 receptor subunit alpha)
- IL5 (interleukin 5)
- IL6 (interleukin 6)
- IL6ST (interleukin 6 cytokine family signal transducer)
- IRAK1 (interleukin 1 receptor associated kinase 1)
- ISG20 (interferon stimulated exonuclease gene 20)
- KIAA0586 (KIAA0586)
- KRAS (KRas proto-oncogene, GTPase)
- KRT20 (keratin 20)
- LEP (leptin)
- LMNA (lamin A/C)
- MAPK14 (mitogen-activated protein kinase 14)
- MET (MET proto-oncogene, receptor tyrosine kinase)
- MLANA (melan-A)
- MMP9 (matrix metallopeptidase 9)
- MS4A1 (membrane spanning 4-domains A1)
- MYBPC3 (myosin binding protein C3)
- NLRP3 (NLR family pyrin domain containing 3)
- NPPB (natriuretic peptide B)
- NPPC (natriuretic peptide C)
- PAH (phenylalanine hydroxylase)
- PDCD1 (programmed cell death 1)
- PKD2L1 (polycystin 2 like 1, transient receptor potential cation channel)
- PLAT (plasminogen activator, tissue type)
- PLVAP (plasmalemma vesicle associated protein)
- PMM2 (phosphomannomutase 2)
- POU2F2 (POU class 2 homeobox 2)
- PTGS2 (prostaglandin-endoperoxide synthase 2)
- PTPN14 (protein tyrosine phosphatase non-receptor type 14)
- RIT1 (Ras like without CAAX 1)
- S100A1 (S100 calcium binding protein A1)
- S100B (S100 calcium binding protein B)
- SCARB2 (scavenger receptor class B member 2)
- SLC12A3 (solute carrier family 12 member 3)
- SLC22A2 (solute carrier family 22 member 2)
- SMAD4 (SMAD family member 4)
- SMUG1 (single-strand-selective monofunctional uracil-DNA glycosylase 1)
- SPP1 (secreted phosphoprotein 1)
- STAT4 (signal transducer and activator of transcription 4)
- TAFAZZIN (tafazzin, phospholipid-lysophospholipid transacylase)
- TGFBR1 (transforming growth factor beta receptor 1)
- TLR7 (toll like receptor 7)
- TLR8 (toll like receptor 8)
- TMEM151B (transmembrane protein 151B)
- TNF (tumor necrosis factor)
- TNNI3 (troponin I3, cardiac type)
- TP53 (tumor protein p53)
- TPT1 (tumor protein, translationally-controlled 1)
- TYR (tyrosinase)
- VEGFA (vascular endothelial growth factor A)
